GO term: peroxidase activity
Species: Homo sapiens
Database: Gene Ontology annotations
Description: Catalysis of the reaction: a reduced substrate + ROOH = an oxidized substrate + ROH + H2O.
Identifier: GO:0004601
Synonyms: peroxidase reaction
Parent terms: is a antioxidant activity; is a oxidoreductase activity, acting on peroxide as acceptor
Child terms with annotated genes: catalase activity (3); glutathione peroxidase activity (24); thiocyanate peroxidase activity (3); phospholipid-hydroperoxide glutathione peroxidase activity (9); fatty acid peroxidase activity (1); NADPH peroxidase activity (1); peroxiredoxin activity (9); peroxynitrite reductase activity (1); lactoperoxidase activity (2); haloperoxidase activity (1)
Aspect: molecular function
Evidence codes: EXP inferred from experiment; IBA biological aspect of ancestor; IDA direct assay; IEA electronic annotation; ISS sequence or structural similarity; NAS non-traceable author statement; TAS traceable author statement

Genes annotated directly (18):
- MPO (myeloperoxidase): enables, IDA PMID:10772654; TAS PMID:10777476; IDA PMID:11907569; IDA (has input hydrogen peroxide; has input iodide; has output water; has output hypoiodite) PMID:1318692; 17 more
- PRDX1 (peroxiredoxin 1): enables, IDA PMID:11986303; TAS
- GPX7 (glutathione peroxidase 7): enables, EXP PMID:21215271; IEA; IBA
- HBA1 (hemoglobin subunit alpha 1): contributes to, IDA PMID:19740759
- LPO (lactoperoxidase): enables, IDA (has input hydrogen peroxide; has input thiocyanate; has output water; has output hypothiocyanous acid) PMID:6295491; IEA
- CYGB (cytoglobin): enables, IEA; ISS PMID:11320098
- IPCEF1 (interaction protein for cytohesin exchange factors 1): enables, ISS PMID:11320098
- GPX8 (glutathione peroxidase 8 (putative)): enables, EXP PMID:21215271; IEA; IBA
- PRDX5 (peroxiredoxin 5): enables, IDA PMID:10521424
- PTGS2 (prostaglandin-endoperoxide synthase 2): enables, NAS PMID:14511332; IEA
- HBB (hemoglobin subunit beta): contributes to, IDA PMID:19740759
- PRDX6 (peroxiredoxin 6): enables, IBA; IEA
- PXDNL (peroxidasin like): enables, IEA; ISS; IBA
- SESN2 (sestrin 2): enables, IDA PMID:26612684
- PXDN (peroxidasin): enables, IDA PMID:18929642; IDA PMID:19590037; IEA; IBA
- EPX (eosinophil peroxidase): enables, TAS PMID:10386597; IDA (has input thiocyanate) PMID:11013238; IDA (has input bromide; has input thiocyanate; has input chloride) PMID:11112545; IDA PMID:12540536; 3 more
- TPO (thyroid peroxidase): enables, TAS PMID:3475693; IEA
- MB (myoglobin): enables, IDA PMID:34679218

Genes annotated directly: enables, IEA (11):
GPX1, GPX2, PRDX2, PRDX3, GPX5, PTGS1, GPX3, DUOX2, GPX6, GPX4, PRDX4

Shown not to apply (1):
- DUOX1 (dual oxidase 1): enables, IDA PMID:19460756

Further genes annotated to more specific terms (20):
- ALOX5AP (arachidonate 5-lipoxygenase activating protein)
- CAT (catalase)
- CLIC2 (CLIC family member 2)
- CP (ceruloplasmin)
- GSTA1 (glutathione S-transferase alpha 1)
- GSTA2 (glutathione S-transferase alpha 2)
- GSTK1 (glutathione S-transferase kappa 1)
- GSTM2 (glutathione S-transferase mu 2)
- GSTM3 (glutathione S-transferase mu 3)
- GSTP1 (glutathione S-transferase pi 1)
- GSTT1 (glutathione S-transferase theta 1)
- GSTZ1 (glutathione S-transferase zeta 1)
- LTC4S (leukotriene C4 synthase)
- MGST1 (microsomal glutathione S-transferase 1)
- MGST2 (microsomal glutathione S-transferase 2)
- MGST3 (microsomal glutathione S-transferase 3)
- PARK7 (Parkinsonism associated deglycase)
- PTGES (prostaglandin E synthase)
- SELENOF (selenoprotein F)
- TXNRD1 (thioredoxin reductase 1)
